Organism: Saccharomyces cerevisiae S288C
Source: Alliance of Genome Resources disease annotations
Evidence codes: IEA electronic annotation

Associated genes (1):
- APC2 (anaphase promoting complex subunit 2): marker via orthology, IEA based on ANAPC2 (Hsa)

Disease: primary angle-closure glaucoma
An angle-closure glaucoma characterized by closure of the anterior chamber angle by an intrinsic defect such that aqueous outflow is blocked and the intraocular pressure becomes inappropriately elevated leading to optic nerve damage and visual field loss. Primary angle-closure glaucoma has symptom progressive peripheral vision loss, decreased vision, and pain, redness, and headache in acute cases. Primary angle closure glaucoma can be caused by anatomically narrow angle, defects in the trabecular meshwork, and iris abnormalities. Primary angle-closure glaucoma has a strong genetic component.
Identifier: DOID:1405
Synonyms: HEREDITARY GLAUCOMA, PRIMARY CLOSED-ANGLE; PCAG; primary closed-angle glaucoma
Parent terms: is a angle-closure glaucoma
